Organism: Homo sapiens
Source: Harmonizome dataset GO Biological Process Annotations 2023
Set type: biological process
Association: gene-biological process associations from curated gene annotations
Measurement: association by literature curation

Genes (47):
- FGG (fibrinogen gamma chain)
- AIMP1 (aminoacyl tRNA synthetase complex interacting multifunctional protein 1)
- UCN (urocortin)
- POLR2D (RNA polymerase II subunit D)
- NNAT (neuronatin)
- SELENOT (selenoprotein T)
- ADCYAP1 (adenylate cyclase activating polypeptide 1)
- HFE (homeostatic iron regulator)
- MYRIP (myosin VIIA and Rab interacting protein)
- CRH (corticotropin releasing hormone)
- FFAR1 (free fatty acid receptor 1)
- TRH (thyrotropin releasing hormone)
- SOX4 (SRY-box transcription factor 4)
- DOC2B (double C2 domain beta)
- GCK (glucokinase)
- GHRH (growth hormone releasing hormone)
- TFR2 (transferrin receptor 2)
- FLNB (filamin B)
- TCF7L2 (transcription factor 7 like 2)
- FGA (fibrinogen alpha chain)
- TNFSF11 (TNF superfamily member 11)
- PSMD9 (proteasome 26S subunit, non-ATPase 9)
- BAD (BCL2 associated agonist of cell death)
- INS (insulin)
- BLK (BLK proto-oncogene, Src family tyrosine kinase)
- RASL10B (RAS like family 10 member B)
- DRD2 (dopamine receptor D2)
- NLGN2 (neuroligin 2)
- IRS2 (insulin receptor substrate 2)
- SIRT6 (sirtuin 6)
- ACSL4 (acyl-CoA synthetase long chain family member 4)
- TM7SF3 (transmembrane 7 superfamily member 3)
- FFAR4 (free fatty acid receptor 4)
- AACS (acetoacetyl-CoA synthetase)
- MCU (mitochondrial calcium uniporter)
- PDX1 (pancreatic and duodenal homeobox 1)
- GLUD1 (glutamate dehydrogenase 1)
- ISL1 (ISL LIM homeobox 1)
- LRRC8A (leucine rich repeat containing 8 VRAC subunit A)
- GHRHR (growth hormone releasing hormone receptor)
- ILDR1 (immunoglobulin like domain containing receptor 1)
- GHRL (ghrelin and obestatin prepropeptide)
- CAPN10 (calpain 10)
- SLC30A8 (solute carrier family 30 member 8)
- FGB (fibrinogen beta chain)
- GPER1 (G protein-coupled estrogen receptor 1)
- GRP (gastrin releasing peptide)

Set: positive regulation of peptide hormone secretion
Any process that increases the rate, frequency, or extent of the regulated release of a peptide hormone from secretory granules. (Gene Ontology, GO_0090277)
Link: http://amigo.geneontology.org/amigo/term/GO_0090277
